Ventricular Dysfunction, Left
Homo sapiens, Enrichr library DisGeNET

Set type: genes associated with a disease
Resource: https://www.disgenet.org

Genes (29):
ADCY5 ADRB2 AGT AMPD1 APLN ATM ATP1A3 ATP2A2 CD34 CRP CSF3 EDN1 EPHX2 FAS IDH2 IL6 INS ITLN1 MMP3 NPPB NPR2 NR3C2 PLAT PLN RAC1
SOD2 TLR4 TNNT2 VDAC1
